Organism: Homo sapiens
Source: Harmonizome dataset GAD Gene-Disease Associations
Set type: disease
Association: gene-disease associations curated from genetic association studies
Measurement: genetic association by data aggregation from genome-wide association and other genetic association studies

Genes (3):
ADA, LIPC, NOS3

Set: hyperemia
The presence of an increased amount of blood in a body part or an organ leading to congestion or engorgement of blood vessels. Hyperemia can be due to increase of blood flow into the area (active or arterial), or due to obstruction of outflow of blood from the area (passive or venous).. The presence of an increased amount of blood in a part or organ; engorgement. (Experimental Factor Ontology, EFO_0003822)
